protein insertion into mitochondrial membrane
Candida albicans SC5314, Gene Ontology annotations

The process that results in the incorporation of a protein into a mitochondrial membrane.

Identifier: GO:0051204
Synonyms: integral mitochondrial membrane protein localization; integral mitochondrial membrane protein positioning; localization of protein in mitochondrial membrane; positioning of protein in mitochondrial membrane; protein insertion into mitochondrion membrane; protein-mitochondrial membrane insertion
Parent terms: is a mitochondrial membrane organization; is a protein insertion into membrane; is a establishment of localization in cell; is a establishment of protein localization to organelle; part of protein localization to mitochondrion
Child terms with annotated genes: protein insertion into mitochondrial inner membrane from matrix (4); protein insertion into mitochondrial outer membrane (7)
Aspect: biological process
Evidence codes: IEA electronic annotation

Genes annotated directly (1):
- CAALFM_C504620CA (membrane insertase): acts upstream of or within, IEA

Further genes annotated to more specific terms (10):
- CAALFM_C306050CA (uncharacterized protein)
- CAALFM_C701600WA (membrane insertase)
- CAALFM_CR00890CA (uncharacterized protein)
- CAALFM_CR05970CA (bifunctional AAA family ATPase chaperone/translocase)
- MDM10 (Mdm10p)
- MIM1 (Mim1p)
- SAM37 (SAM complex subunit)
- SAM50 (SAM complex subunit)
- SAM51 (Sam51p)
- TOM7 (Tom7p)
